GO term: negative regulation of calcium ion transport
Species: Macaca mulatta
Database: Gene Ontology annotations
Description: Any process that stops, prevents, or reduces the frequency, rate or extent of the directed movement of calcium ions into, out of or within a cell, or between cells, by means of some agent such as a transporter or pore.
Identifier: GO:0051926
Synonyms: down regulation of calcium ion transport; down-regulation of calcium ion transport; downregulation of calcium ion transport; negative regulation of calcium transport
Parent terms: is a negative regulation of monoatomic ion transport; is a regulation of calcium ion transport
Regulates: negatively regulates calcium ion transport
Child terms with annotated genes: negative regulation of calcium ion import (2); negative regulation of calcium ion transmembrane transport (8)
Aspect: biological process
Evidence codes: IEA electronic annotation; ISS sequence or structural similarity

Genes annotated directly (3):
- INPP5K (inositol polyphosphate-5-phosphatase K): involved in, IEA
- PACSIN3 (protein kinase C and casein kinase substrate in neurons 3): involved in, IEA
- LILRB1 (leukocyte immunoglobulin like receptor B1): involved in, ISS

Further genes annotated to more specific terms (10):
- CALM3 (calmodulin 3)
- CBARP (CACN subunit beta associated regulatory protein)
- EPO (erythropoietin)
- FKBP1B (FKBP prolyl isomerase 1B)
- MCUB (mitochondrial calcium uniporter dominant negative subunit beta)
- SESTD1 (SEC14 and spectrin domain containing 1)
- SLC30A1 (solute carrier family 30 member 1)
- SPINLW1 (epididymal peptidase inhibitor)
- UCP2 (uncoupling protein 2)
- YWHAE (tyrosine 3-monooxygenase/tryptophan 5-monooxygenase activation protein epsilon)
